regulation of Arp2/3 complex-mediated actin nucleation
Caenorhabditis elegans, Gene Ontology annotations

Any process that modulates the frequency, rate or extent of actin nucleation mediated by the Arp2/3 complex and interacting proteins.

Identifier: GO:0034315
Parent terms: is a regulation of actin nucleation
Regulates: regulates Arp2/3 complex-mediated actin nucleation
Child terms with annotated genes: negative regulation of Arp2/3 complex-mediated actin nucleation (1); positive regulation of Arp2/3 complex-mediated actin nucleation (1)
Aspect: biological process
Evidence codes: IBA biological aspect of ancestor; IDA direct assay

Genes annotated directly (1):
- wsp-1 (CRIB domain-containing protein): involved in, IDA PMID:12640035

Genes annotated directly: involved in, IBA (4):
crml-1 F54C8.7 Y57G11C.1147 Y57G11C.22

Further genes annotated to more specific terms (2):
- wve-1 (WH2 domain-containing protein;Wiskott-Aldrich syndrome protein family member)
- Y50D7A.10 (ADF-H domain-containing protein)
